GO term: G protein-coupled receptor complex
Species: Bos taurus
Database: Gene Ontology annotations
Description: A protein complex that contains G protein-coupled receptors.
Identifier: GO:0097648
Synonyms: G-protein coupled receptor complex
Parent terms: is a plasma membrane signaling receptor complex
Child terms with annotated genes: G protein-coupled receptor dimeric complex (9); calcitonin family receptor complex (3)
Aspect: cellular component
Evidence codes: IDA direct assay; IEA electronic annotation

Genes annotated directly (4):
- RHO (rhodopsin): part of, IDA PMID:9539726
- GNAT1 (G protein subunit alpha transducin 1): part of, IDA PMID:9539726
- DRD2 (dopamine receptor D2): part of, IEA
- CXCL8 (C-X-C motif chemokine ligand 8): part of, IEA

Further genes annotated to more specific terms (9):
- RAMP3 (receptor activity modifying protein 3)
- TAS1R3 (taste 1 receptor member 3)
- GPR156 (G protein-coupled receptor 156)
- CALCRL (calcitonin receptor like receptor)
- GABBR2 (gamma-aminobutyric acid type B receptor subunit 2)
- GABBR1 (gamma-aminobutyric acid type B receptor subunit 1)
- GRM1 (glutamate metabotropic receptor 1)
- RAMP2 (receptor activity modifying protein 2)
- TAS1R2 (taste 1 receptor member 2)
